Compound: BOPINDOLOL
Species: Homo sapiens
Database: Probes & Drugs

Targets (20):
- ADRA2C (adrenoceptor alpha 2C): biochemical pActivity 5.52
- ADRB1 (adrenoceptor beta 1): partial agonist, antagonist; biochemical pActivity 8.32; cellular pActivity 7.45
- ADRB2 (adrenoceptor beta 2): partial agonist, antagonist; biochemical pActivity 8.19; cellular pActivity 7.78
- ADRB3 (adrenoceptor beta 3): modulator; cellular pActivity 6.4
- CYP2D6 (cytochrome P450 family 2 subfamily D member 6 (gene/pseudogene)): cellular pActivity 5.26
- DRD2 (dopamine receptor D2): biochemical pActivity 5.16
- GHSR (growth hormone secretagogue receptor): biochemical pActivity 4.8
- HTR1A (5-hydroxytryptamine receptor 1A): biochemical pActivity 7.28; cellular pActivity 7.55
- HTR2A (5-hydroxytryptamine receptor 2A): cellular pActivity 5.8
- HTR2B (5-hydroxytryptamine receptor 2B): cellular pActivity 5.82
- KCNH2 (potassium voltage-gated channel subfamily H member 2): biochemical pActivity 6.31
- MAPT (microtubule associated protein tau): biochemical pActivity 4.4
- MLNR (motilin receptor): biochemical pActivity 4.64
- NR1I2 (nuclear receptor subfamily 1 group I member 2): biochemical pActivity 4.78
- OPRK1 (opioid receptor kappa 1): biochemical pActivity 5.68
- PTGS1 (prostaglandin-endoperoxide synthase 1): biochemical pActivity 5.46
- PTGS2 (prostaglandin-endoperoxide synthase 2): biochemical pActivity 4.77
- SLC6A2 (solute carrier family 6 member 2): biochemical pActivity 4.99
- SLC6A3 (solute carrier family 6 member 3): biochemical pActivity 4.92
- SLC6A4 (solute carrier family 6 member 4): biochemical pActivity 5.02
